Gene set: neurotransmitter receptor complex (GO:0098878)
Species: Drosophila melanogaster
Database: FlyEnrichr library GO Cellular Component 2018
Set type: genes annotated to a Gene Ontology cellular component

Genes (14):
dlg1 GluRIA GluRIB GluRIIA GluRIIB GluRIIC GluRIID GluRIIE Grip Neto Nmdar1 Nmdar2 Prosap scrib
